# Yusho Disease

Organism: Homo sapiens
Source: Enrichr library Rare Diseases AutoRIF Gene Lists
Set type: genes associated with a disease
Resource: https://amp.pharm.mssm.edu/geneshot/

Genes (13):
CYP1A1, CBS, IL10, AHR, RBP4, SRC, UROD, ARNT, MBP, HP, SSB, IL21, CCL5
